# Decreased facial expression

Organism: Homo sapiens
Source: Enrichr library DisGeNET
Set type: genes associated with a disease
Resource: https://www.disgenet.org

Genes (12):
ATP1A3, SPR, SYNJ1, CC2D1A, ATP6AP2, DNAJC6, FBXO7, PIEZO2, TXNL4A, TECPR2, FTL, SLC18A2
